Organism: Gallus gallus
Source: Gene Ontology annotations
Aspect: molecular function
Evidence codes: IBA biological aspect of ancestor; IEA electronic annotation; ISS sequence or structural similarity

Genes annotated directly (8):
- EXOG: enables, IBA
- PMS2 (PMS1 homolog 2, mismatch repair system component): contributes to, IBA
- A0A8V1A9M9: enables, IBA; IEA
- ZRANB3 (zinc finger RANBP2-type containing 3): enables, IBA; IEA
- ENDOG: enables, IBA; IEA
- MRE11 (MRE11 homolog, double strand break repair nuclease): enables, IEA; ISS
- PMS1 (PMS1 homolog 1, mismatch repair system component): contributes to, IBA; IEA
- EME2: contributes to, IEA

Genes annotated directly: enables, IEA (8):
APLF, DFFB, DNASE2B, ERCC4, LOC424727, N4BP2, SPO11, TATDN1

Further genes annotated to more specific terms (30):
ALKBH1, ASTE1, DCLRE1C, DICER1, DNA2, DNASE1, DNASE1L2, DNASE1L3, EME1, ENDOV, ERCC5, EXO1, FAN1, FEN1, GEN1, MGME1, NEIL1, NEIL2, NEIL3, NTHL1, OGG1, POLB, RAD50, RAD51C, RAG1,
RBBP8, RPS3, XRCC3, XRCC5, XRCC6

GO term: DNA endonuclease activity
Catalysis of the cleavage of ester linkages within deoxyribonucleic acid by creating internal breaks.
Identifier: GO:0004520
Synonyms: endodeoxyribonuclease activity
Parent terms: is a endonuclease activity; is a DNA nuclease activity
Child terms with annotated genes: single-stranded DNA endonuclease activity (7); DNA-(apurinic or apyrimidinic site) endonuclease activity (11); DNA endonuclease activity, producing 5'-phosphomonoesters (12); DNA endonuclease activity, producing 3'-phosphomonoesters (6); deoxyribonuclease (pyrimidine dimer) activity (1); flap endonuclease activity (7); double-stranded DNA endonuclease activity (1)
